Set: Interferon regulatory factor, conserved site
Species: Homo sapiens
Database: Harmonizome dataset InterPro Predicted Protein Domain Annotations
Link: https://www.ebi.ac.uk/interpro/entry/IPR019817
Set type: protein domain
Association: protein-protein domain associations by sequence similarity to domain signatures
Measurement: association by computational motif search

Genes (9):
IRF4 IRF6 IRF8 IRF3 IRF9 IRF1 IRF2 IRF7 IRF5
